Structure: anterior ganglion
Species: Caenorhabditis elegans
Database: WormBase anatomy annotations
Description: ganglion anterior to the nerve ring
Identifier: WBbt:0005375
Parent terms: is a head ganglion
Child terms with annotated genes: anterior ganglion (post) (4475); anterior ganglion (ant) (937)
Further genes annotated only to more specific terms: 4685

Genes expressed here (22):
- arrd-15 (Arrestin C-terminal-like domain-containing protein;Arrestin domain-containing protein 15): partial, WBPaper00002318
- ceh-32 (Homeobox protein ceh-32): partial, WBPaper00004825
- daf-1 (Cell surface receptor daf-1): partial, WBPaper00004282
- daf-9 (3-ketosteroid oxygenase;Cytochrome P450): partial, WBPaper00006519
- gpa-2 (Guanine nucleotide-binding protein alpha-2 subunit): partial, WBPaper00024365
- hda-1 (Histone deacetylase 1): WBPaper00043890
- kal-1 (WAP-type 'four-disulfide core): partial, WBPaper00005138
- kin-29 (Serine/threonine-protein kinase kin-29): WBPaper00005098
- let-765 (Protein strawberry notch homolog): WBPaper00036029
- nep-21 (Neprilysin-2;Neprilysin-21): WBPaper00004584
- nhr-50 (Nuclear receptor domain-containing protein): WBPaper00003754
- nhr-66 (Nuclear hormone receptor family member nhr-66): WBPaper00003754
- nhr-84 (Nuclear Hormone Receptor family): WBPaper00003754
- nhr-91 (Nuclear hormone receptor family member nhr-91): WBPaper00006412
- nhx-5 (Sodium/hydrogen exchanger): WBPaper00005421
- pkc-1 (Protein kinase C;Protein kinase C-like 1B): WBPaper00001919
- skn-1 (BZIP domain-containing protein;Protein skinhead-1): WBPaper00051176
- srg-33 (Serpentine receptor class gamma-33): uncertain, WBPaper00053510
- srh-270 (Serpentine Receptor, class H): partial, WBPaper00053510
- srr-10 (Serpentine Receptor, class R): partial, WBPaper00050558
- tba-1 (Tubulin alpha chain): WBPaper00002176
- vab-2 (Ephrin RBD domain-containing protein): WBPaper00044067
